Organism: Homo sapiens
Source: Orphanet rare diseases and associated genes

Associated genes (6):
- ACTA1 (actin alpha 1, skeletal muscle): disease-causing germline mutation(s)
- CFL2 (cofilin 2): disease-causing germline mutation(s), PMID:17160903
- KLHL41 (kelch like family member 41): disease-causing germline mutation(s) (loss of function), PMID:24268659
- LMOD3 (leiomodin 3): disease-causing germline mutation(s) (loss of function), PMID:25250574
- NEB (nebulin): disease-causing germline mutation(s)
- TPM2 (tropomyosin 2): disease-causing germline mutation(s)

Disease: Typical nemaline myopathy
Typical nemaline myopathy is a moderate neonatal form of nemaline myopathy (NM) characterized by facial and skeletal muscle weakness and mild respiratory involvement.
Identifier: ORPHA:171436
Parent terms: is a Nemaline myopathy; is a Congenital nemaline myopathy; is a Qualitative or quantitative defects of alpha-actin; is a Qualitative or quantitative defects of nebulin; is a Qualitative or quantitative defects of tropomyosin
